# negative regulation of connective tissue growth factor production

Organism: Homo sapiens
Source: Gene Ontology annotations
Aspect: biological process
Evidence codes: IMP mutant phenotype

Any process that stops, prevents, or reduces the frequency, rate, or extent of connective tissue growth factor production.

Genes annotated directly (1):
- SLC2A10 (solute carrier family 2 member 10): acts upstream of or within, IMP (occurs in artery wall) PMID:16550171; IMP PMID:26376865

Identifier: GO:0032683
Synonyms: down regulation of connective tissue growth factor production; down-regulation of connective tissue growth factor production; downregulation of connective tissue growth factor production; negative regulation of CCN2 production; negative regulation of CTGF production; negative regulation of Fisp12 production
Parent terms: is a negative regulation of cytokine production; is a regulation of connective tissue growth factor production
Regulates: negatively regulates connective tissue growth factor production
